# BIOCARTA_CXCR4_PATHWAY

Organism: Mus musculus
Source: MSigDB 2026.2.Mm, BioCarta pathways

CXCR4 Signaling Pathway. CXCR4 is a chemokine receptor in the GPCR gene family, and is expressed by cells in the immune system and the central nervous system. In response to binding its ligand SDF-1 (stromal cell-derived factor-1), CXCR4 triggers the migration and recruitment of immune cells. This ligand-receptor pair may also play a role in development of the nervous system. In addition to acting as a chemokine receptor, CXCR4 is a co-receptor for entry of HIV into T cells and ligands of CXCR4, including SDF-1 may help to block HIV infection. Early in the infection of an individual, HIV viruses often are tropic for the CCR5 coreceptor that provides for macrophage entry, then later in infection are tropic for CXCR4 and T cell entry. Viruses that are tropic for CXCR4 are generally syncitium forming, causing T cells to aggregate and be destroyed at a rapid rate. CXCR4 induces downstream signaling by several different pathways. As a GPCR, CXCR4 binding of SDF-1 activates G-protein mediated signaling, including downstream pathways such as ras, and PI3 kinase. PI3 kinase activated by SDF-1 and CXCR4 plays a role in lymphocyte chemotaxis in response to these signals. One endpoint of CXCR4 signaling is the activation of transcription factors such as AP-1 and chemokine regulated genes. JAK/STAT signaling pathways also appear to play a role in SDF-1/CXCR4 signaling. Delineation of the signaling mechanisms utilized by CXCR4 may assist in determining the role of CXCR4 in HIV infection and in the immune response.

Members (19):
- Raf1 (Raf1 proto-oncogene, serine/threonine kinase)
- Gnaq (guanine nucleotide binding protein, alpha q polypeptide)
- Pik3c2g (phosphatidylinositol-4-phosphate 3-kinase catalytic subunit type 2 gamma)
- Crk (Crk proto-oncogene, adaptor protein)
- Cxcr4 (C-X-C motif chemokine receptor 4)
- Nfkb1 (nuclear factor of kappa light polypeptide gene enhancer in B cells 1, p105)
- Bcar1 (breast cancer anti-estrogen resistance 1)
- Map2k1 (mitogen-activated protein kinase kinase 1)
- Mapk1 (mitogen-activated protein kinase 1)
- Prkcb (protein kinase C, beta)
- Pik3r1 (phosphoinositide-3-kinase regulatory subunit 1)
- Plcg1 (phospholipase C, gamma 1)
- Mapk3 (mitogen-activated protein kinase 3)
- Rela (Rela proto-oncogene, NFKB subunit)
- Pik3ca (phosphatidylinositol-4,5-bisphosphate 3-kinase catalytic subunit alpha)
- Cxcl12 (C-X-C motif chemokine ligand 12)
- Hras (Hras proto-oncogene, GTPase)
- Prkca (protein kinase C, alpha)
- Ptk2b (PTK2 protein tyrosine kinase 2 beta)
